Organism: Homo sapiens
Source: DSigDB
Evidence: ChEMBL activity

Targets (5):
- CYP1A2 (cytochrome P450 family 1 subfamily A member 2): AC50 3162.28 nM; AC50 2511.89 nM
- CYP2C9 (cytochrome P450 family 2 subfamily C member 9)
- CYP2C19 (cytochrome P450 family 2 subfamily C member 19): Potency 7943.3 nM; Potency 251.2 nM; Potency 125.9 nM; AC50 125.89 nM
- CYP2D6 (cytochrome P450 family 2 subfamily D member 6 (gene/pseudogene))
- CYP3A4 (cytochrome P450 family 3 subfamily A member 4)

Compound: nilutamide
